Organism: Homo sapiens
Source: MSigDB 2026.2.Hs, GO biological process

Members (550):
CNTNAP1, SEMA3A, VIM, NRN1L, LZTS1, ROCK1, ZDHHC17, NRDC, AFG3L2, CNTN4, CNTN2, LGI1, ISL2, TMEM108, LHX9, ABI2, OPHN1, NYAP1, TUNAR, DSCAML1, SLC30A1, RNF157, TSKU, BRSK1, SYT3,
EIF2AK4, DAB2IP, GLI2, DNM2, NYAP2, UNC5C, NBL1, APLP2, BMP7, NECTIN1, SLITRK5, PPFIA2, IGF2BP1, ABI3, BMPR2, LZTS3, USP9X, CSF1R, LRP4, NEFH, CDHR2, DBNL, TNR, SOS1, NEO1,
NEXN, SARM1, PTPRJ, TENM1, CYFIP2, EPHB1, NFIB, PARD6B, EPHA7, BLOC1S6, RTN4, PPP1R12C, POU4F2, STK11, SEMA6A, C12orf57, WNT5A, TIAM2, EFNB3, SHH, NTN4, NTN3, PPP1R12B, MOV10, ARHGAP44,
POU4F1, KLF7, GRM5, C9orf72, DIP2A, NCKAP1, SLC9A6, EFNA2, CUX2, CACNG7, SEMA3G, PTN, LRRC4C, DISC1, SEMA3B, CNTNAP2, ATP9A, PITPNA, NOTCH1, WNT7A, MINK1, LLPH, ARHGAP32, ACTG1, RAB8A,
SEMA3E, ATP7A, KIF13B, SNX2, SKIL, EPHA3, RYK, TNIK, MAPT, UNC5A, RIMS2, MDK, SLITRK2, L1CAM, MAPRE3, EPHA5, CPNE8, DHX36, SYT1, MAPK8IP2, TIAM1, DVL3, NLGN3, GORASP1, NTNG2,
NTRK1, CTNNB1, SLIT2, AMIGO1, PAK2, SHTN1, NPTX1, SLC39A12, SEMA4A, PACSIN2, TRAK1, VANGL2, NTRK2, OSTN, APLP1, GRIP1, CORO1B, PAK3, NTF3, DVL2, PHOX2B, ALS2, GPM6A, SEMA3C, ANOS1,
USP33, ATL1, SPP1, MICOS10-NBL1, CLSTN3, KANK1, SH3GL2, MYPN, DICER1, ROBO1, CLASP2, SS18L1, BRSK2, SEMA5A, CTNND2, EPB41L3, SPG11, SULT4A1, ARHGEF7, UNC5B, MYOT, GAS7, PLA2G10, NPTN, KIF21A,
S100A6, SIAH1, IL1RAPL1, SZT2, PTEN, EFNB1, APBB1, KIFBP, CHRNA3, NUMBL, CAPRIN2, IMPACT, ISLR2, DOCK10, PRKG1, TUBA1A, PLXNC1, TUBB3, PTK2, ADGRB3, TRPV2, LMO4, DIP2B, FBXW8, CPNE9,
NLGN1, STXBP1, NGEF, TANC2, APP, ROBO4, TSC22D4, MAP6, DVL1, CTTN, CDH1, SLITRK6, TENM2, LLGL1, SEMA6C, ACTBL2, FARP1, ANO1, PHACTR1, WASF1, CELSR1, CDH2, SHANK3, ISL1, CSPG5,
SSNA1, CHN1, EPHA4, PARP6, UBB, ABL1, CHRNA7, CELSR2, GOLGA4, TAOK2, NGF, FEZ1, NCAM1, BSG, SRGAP2, GPRASP3, ADORA2A, COBL, TENM3, MYO9B, NOTCH2, DMD, MFSD2A, UGT8, RET,
SLIT3, LHX1, PAFAH1B1, RAPGEF2, CELSR3, MAP1B, ROBO2, SLITRK4, PPP3CB, EFHC2, FGF13, PLXNA4, CPNE1, SEMA3F, NFASC, HECW2, PLXNB2, SMN2, SYT2, ARHGEF25, KIF5C, ROBO3, SNX1, KCTD12, CORO1C,
GDNF, CYFIP1, NRXN3, DCLK1, DPYSL5, ITSN2, DBN1, MCF2, YTHDF1, SIPA1L1, EDN1, LGR6, SEMA3D, PLXNA3, SEMA7A, CHODL, PTCH1, MYCBP2, CDKL3, RIMS1, TRIM46, TWF2, ATOH7, SMAD3, BTBD3,
VPS54, HECW1, ULK2, PRKCA, NTN1, PLXNA1, DLG4, SCN1B, PLPPR4, RPS6KA5, METRN, ARK2C, TRPC5, FLRT3, SEMA6B, SPTBN4, NTF4, CDK5, KIF20B, SEMA5B, ARC, NTNG1, B4GALT5, WNT7B, SYT4,
DRD2, TUBB2B, WASL, KIAA1755, THY1, NEDD4, NOTCH3, NCKAP1L, FGF8, PLXND1, RUFY3, OBSL1, ITGA4, NRP1, UNC13A, SMO, NRP2, EFNA5, RAC3, ARHGAP33, CDC42, SLIT1, NRN1, SPRY3, NELL2,
CD44, SIN3A, FAT4, LRRK2, RAB21, B4GALT6, S100B, MEGF8, PLAA, PLXNB1, LYPLA2, TBC1D24, KNDC1, SGK1, PLXNB3, ITGA1, PDLIM5, POTEE, YWHAH, OLFM1, PPP1R8, SCN11A, NRCAM, RAB3A, EPHA6,
POTEI, FEZ2, SYT17, FYN, NEDD4L, SLITRK3, CAPRIN1, SNX32, EDNRA, LRP2, ANKRD27, FOXB1, ABITRAM, DSCAM, ADGRB1, EMB, POTEKP, EPHB3, ZDHHC15, ZNF365, VIL1, BAIAP2, KIF1A, PRKN, ENPP2,
ARHGEF40, SEMA6D, MAP1S, ITGB1, CDKL5, TRIO, PTPRH, CDK5R2, ZNF335, ECE1, ADNP, SHOX2, RIC1, CNTN6, CPNE5, RNF6, EFNA3, CFL1, SPAST, POTEJ, ADAM17, PTPRS, ANK3, EPHA10, EPHA8,
JUP, TNN, PLEKHG4, RTN4R, SEMA4D, SEMA4F, EFNA1, MYO9A, DCHS2, MARK2, SRCIN1, VASP, POTEF, RAC1, MAG, KALRN, EPHB6, SDC2, ARHGAP4, MEF2A, MAP2K1, DCC, PAK1, ENAH, PAX2,
BCL11A, EEF2K, PTK7, LRP8, BDNF, ANAPC2, MAP3K13, PGRMC1, KLK8, ARMCX5-GPRASP2, ACTL8, RASAL1, STAU2, GFRA3, CAMK2B, MYO16, KIAA0319, TENM4, ALCAM, PPP1R12A, EPHB2, PACSIN1, SMN1, EVL, AUTS2,
SLC23A2, SEMA4C, ISLR, SRC, GDI1, PRKCQ, NPR2, GAP43, FZD4, RELN, ULK1, ZFYVE27, FLRT1, PTPRO, EFNA4, CHRNB2, RGMA, DOCK7, NRXN1, TRAK2, GSK3B, MAP2, SHANK1, DTNBP1, ADCY10,
CPNE6, PTPRD, TMEM106B, NOVA2, PDPN, MT3, POSTN, ARPIN, CNTN1, DAG1, LIMK1, MACF1, MUL1, CXCL12, IGSF9, HMCN2, SEMA4G, MAP1A, NSMF, OTX2, APOE, EDN2, FGFR2, PLEKHG4B, FZD3,
CCK, PALLD, CNTN5, EFNB2, DRAXIN, UNC5D, ARHGAP35, SLITRK1, CUL7, VEGFA, SEMA4B, PTPRM, CTNNA2, ST8SIA2, RAB10, PARD3, PRICKLE1, CUX1, RAP2A, ACTB, RREB1, EDN3, BOC, SMURF1, CDK5R1

Gene list: GOBP_CELL_PROJECTION_MORPHOGENESIS
cell projection morphogenesis
Exact source: GO:0048858
